TRP3 (Saccharomyces cerevisiae): relations recorded in curated interaction databases

TRP3 interacts with CCR4 (BioGRID) [PMID 29158339]; DMC1 (IntAct/BioGRID) [PMID 11805837]; DNM1 (IntAct) [PMID 16429126]; FAS1 (IntAct) [PMID 16429126]; GCN1 (IntAct) [PMID 16429126]; RPN1 (IntAct/BioGRID) [PMID 16429126, 18757749]; RPN2 (IntAct) [PMID 16429126]; SSA1 (IntAct/BioGRID) [PMID 19536198, 23217712, 26217697]; SSA2 (IntAct) [PMID 16429126, 19536198]; TRP2 (IntAct/BioGRID) [PMID 11805826, 16429126, 16554755, 18719252].
TRP3 is in a complex with TRP2 (IntAct) [PMID 14681455].